Organism: Homo sapiens
Source: miEAA, GO Annotations indirect mature

microRNAs (51):
- hsa-miR-4716-5p
- hsa-miR-3187-3p
- hsa-miR-5696
- hsa-miR-411-5p
- hsa-miR-129-5p
- hsa-miR-6839-3p
- hsa-miR-4781-3p
- hsa-miR-8055
- hsa-miR-329-3p
- hsa-miR-664b-3p
- hsa-miR-3145-5p
- hsa-miR-4755-3p
- hsa-miR-205-5p
- hsa-miR-92a-3p
- hsa-miR-223-5p
- hsa-miR-8485
- hsa-miR-579-3p
- hsa-miR-3149
- hsa-miR-4775
- hsa-miR-197-3p
- hsa-miR-586
- hsa-miR-5195-3p
- hsa-miR-145-5p
- hsa-miR-2113
- hsa-miR-26b-5p
- hsa-miR-1250-3p
- hsa-miR-588
- hsa-miR-122-5p
- hsa-miR-548s
- hsa-miR-6832-5p
- hsa-miR-4735-5p
- hsa-miR-4328
- hsa-miR-590-3p
- hsa-miR-4435
- hsa-miR-508-5p
- hsa-miR-335-3p
- hsa-miR-362-3p
- hsa-miR-3692-3p
- hsa-miR-153-5p
- hsa-miR-5010-3p
- hsa-miR-629-5p
- hsa-miR-4701-5p
- hsa-miR-3941
- hsa-miR-19a-3p
- hsa-miR-19b-3p
- hsa-miR-9-5p
- hsa-miR-603
- hsa-miR-335-5p
- hsa-miR-16-5p
- hsa-miR-127-5p
- hsa-miR-4662a-3p

microRNA set: RAVE complex (GO:0043291)
